Curated Gene Ontology annotations of one organism
Evidence codes: ISS sequence or structural similarity

protein homodimerization activity (molecular function, GO:0042803)
- hemF (Oxygen-dependent coproporphyrinogen-III oxidase): enables, ISS

Organism: Prochlorococcus marinus str. AS9601
